Organism: Mus musculus
Source: MSigDB 2026.2.Mm, GO biological process

Members (14):
- Adamts12 (ADAM metallopeptidase with thrombospondin type 1 motif 12)
- Bcar1 (breast cancer anti-estrogen resistance 1)
- Cdcp1 (CUB domain containing protein 1)
- Esm1 (endothelial cell-specific molecule 1)
- Hgf (hepatocyte growth factor)
- Macc1 (metastasis associated in colon cancer 1)
- Met (met proto-oncogene, receptor tyrosine kinase)
- Muc20 (mucin 20)
- Nrp1 (neuropilin 1)
- Pak1 (p21 (RAC1) activated kinase 1)
- Ptpn1 (protein tyrosine phosphatase, non-receptor type 1)
- Ptpn2 (protein tyrosine phosphatase, non-receptor type 2)
- Rac1 (Rac family small GTPase 1)
- Stmn1 (stathmin 1)

Set: GOBP_HEPATOCYTE_GROWTH_FACTOR_RECEPTOR_SIGNALING_PATHWAY
hepatocyte growth factor receptor signaling pathway
Exact source: GO:0048012
